basic amino acid transport
Aspergillus nidulans FGSC A4, Gene Ontology annotations

The directed movement of basic amino acids, amino acids with a pH above 7, into, out of or within a cell, or between cells, by means of some agent such as a transporter or pore.

Identifier: GO:0015802
Parent terms: is a amino acid transport
Child terms with annotated genes: lysine transport (2); L-histidine transport (2); basic amino acid transmembrane transport (15)
Aspect: biological process
Evidence codes: IBA biological aspect of ancestor

Genes annotated directly: involved in, IBA (7):
- ANIA_00201 (putative MFS multidrug transporter)
- ANIA_01766 (uncharacterized protein)
- ANIA_02531 (putative MFS multidrug transporter)
- ANIA_03888 (MDR family MFS transporter)
- ANIA_05198 (putative MFS multidrug transporter)
- ANIA_08340 (uncharacterized protein)
- ANIA_09165 (uncharacterized protein)

Further genes annotated to more specific terms (8):
ANIA_10338 ANIA_04477 ANIA_05720 ANIA_10166 ANIA_07766 ANIA_03665 ANIA_10804 ANIA_04941
